Microdochium nivale: curated Gene Ontology annotations
Source: UniProt-GOA
Evidence codes: EXP inferred from experiment

beta-D-glucose oxidase activity (molecular function, GO:0046562)
- MnCO (Carbohydrate oxidase): enables, EXP PMID:11179980

extracellular region (cellular component, GO:0005576)
- MnCO: located in, EXP PMID:11179980
